Relations of Homo sapiens NCAPH2 in curated interaction databases, through Pathway Commons

NCAPH2 interacts with ACTN2 (IntAct/BioGRID) [PMID 25910212]; ADAM11 (BioGRID) [PMID 33961781]; ADNP (IntAct/BioGRID) [PMID 28514442, 33961781]; ALDH3A2 (IntAct/BioGRID) [PMID 26186194, 28514442, 33961781]; ALMS1 (IntAct/BioGRID) [PMID 28514442, 33961781]; ANAPC5 (IntAct/BioGRID) [PMID 28514442]; ANKRD46 (IntAct/BioGRID) [PMID 32296183]; APOD (IntAct/BioGRID) [PMID 32296183]; ASPM (IntAct/BioGRID) [PMID 28514442, 33961781]; ATE1 (BioGRID) [PMID 33961781]; BCAR1 (BioGRID) [PMID 33001583]; BCOR (IntAct/BioGRID) [PMID 28514442, 33961781]; BPTF (IntAct/BioGRID) [PMID 28514442]; BRCA2 (IntAct/BioGRID) [PMID 28514442, 33961781]; BRIP1 (IntAct/BioGRID) [PMID 28514442, 33961781]; BUB1 (IntAct/BioGRID) [PMID 28514442, 33961781]; C15orf39 (IntAct/BioGRID) [PMID 28514442, 33961781]; C19orf38 (BioGRID) [PMID 33961781]; C3orf18 (BioGRID) [PMID 33961781]; C4orf3 (IntAct/BioGRID) [PMID 32296183]; CA14 (IntAct/BioGRID) [PMID 26186194, 28514442, 33961781]; CACNG4 (BioGRID) [PMID 26186194]; CCNF (BioGRID) [PMID 33729478]; CCP110 (IntAct/BioGRID) [PMID 27173435]; CD226 (BioGRID) [PMID 33961781].
NCAPH2 interacts with CD6 (BioGRID) [PMID 33961781]; CDC23 (IntAct/BioGRID) [PMID 28514442]; CEP164 (IntAct/BioGRID) [PMID 28514442, 33961781]; CHD8 (IntAct/BioGRID) [PMID 28514442]; CLEC16A (BioGRID) [PMID 36538041]; COMTD1 (BioGRID) [PMID 33961781]; CTR9 (IntAct/BioGRID) [PMID 28514442]; CTXN3 (IntAct/BioGRID) [PMID 32296183]; CUL3 (BioGRID) [PMID 35563538]; CXCR4 (BioGRID) [PMID 33961781]; DGCR2 (BioGRID) [PMID 33961781]; DLK1 (BioGRID) [PMID 26186194]; DUS3L (IntAct/BioGRID) [PMID 28514442, 33961781]; DYRK1A (IntAct) [PMID 35914814]; EFNB1 (BioGRID) [PMID 33961781]; EGFR (BioGRID) [PMID 23956138]; EGLN3 (IntAct/BioGRID) [PMID 25416956]; EMD (IntAct/BioGRID) [PMID 32296183]; EMSY (IntAct/BioGRID) [PMID 28514442, 33961781]; EPHA1 (IntAct/BioGRID) [PMID 28514442, 33961781]; EPRS1 (IntAct) [PMID 29028794]; ESR1 (BioGRID) [PMID 26166704]; EXPH5 (IntAct/BioGRID) [PMID 28514442, 33961781]; FAM131B (IntAct/BioGRID) [PMID 28514442, 33961781]; FAM174A (IntAct/BioGRID) [PMID 28514442, 33961781].
NCAPH2 interacts with FAM83D (BioGRID) [PMID 33961781]; FAM83H (IntAct/BioGRID) [PMID 28514442, 33961781]; FANCA (BioGRID) [PMID 33961781]; FAXC (BioGRID) [PMID 33961781]; FDFT1 (IntAct/BioGRID) [PMID 32296183]; FIGNL1 (IntAct/BioGRID) [PMID 28514442, 33961781]; FOLR1 (IntAct/BioGRID) [PMID 21988832]; GATAD2B (IntAct/BioGRID) [PMID 28514442]; GCGR (BioGRID) [PMID 33961781]; GIGYF2 (IntAct/BioGRID) [PMID 28514442]; GPR17 (BioGRID) [PMID 33961781]; GTF3C3 (BioGRID) [PMID 33961781]; GTSE1 (IntAct/BioGRID) [PMID 28514442]; H4C1 (BioGRID) [PMID 30804502]; H4C11 (BioGRID) [PMID 30804502]; H4C12 (BioGRID) [PMID 30804502]; H4C13 (BioGRID) [PMID 30804502]; H4C14 (BioGRID) [PMID 30804502]; H4C15 (BioGRID) [PMID 30804502]; H4C16 (BioGRID) [PMID 30804502]; H4C2 (BioGRID) [PMID 30804502]; H4C3 (BioGRID) [PMID 30804502]; H4C4 (BioGRID) [PMID 30804502]; H4C5 (BioGRID) [PMID 30804502]; H4C6 (BioGRID) [PMID 30804502].
NCAPH2 interacts with H4C8 (BioGRID) [PMID 30804502]; H4C9 (BioGRID) [PMID 30804502]; HECTD1 (BioGRID) [PMID 26166704]; HLA-B (IntAct/BioGRID) [PMID 26186194, 28514442, 33961781]; HNF4A (BIND) [PMID 14988562]; HOOK1 (IntAct/BioGRID) [PMID 28514442, 33961781]; HOOK3 (IntAct/BioGRID) [PMID 28514442, 33961781]; IGFBP5 (IntAct/BioGRID) [PMID 32296183]; IQCB1 (IntAct/BioGRID) [PMID 28514442, 33961781]; IQGAP3 (IntAct/BioGRID) [PMID 28514442, 33961781]; JMJD4 (IntAct/BioGRID) [PMID 28514442, 33961781]; KIAA0586 (IntAct/BioGRID) [PMID 28514442, 33961781]; KIAA1671 (IntAct/BioGRID) [PMID 28514442]; KNL1 (IntAct/BioGRID) [PMID 28514442, 33961781]; LDLRAD4 (BioGRID) [PMID 26186194]; LMO2 (BioGRID) [PMID 21988832]; LRIF1 (IntAct/BioGRID) [PMID 28514442, 33961781]; LZTS2 (IntAct/BioGRID) [PMID 28514442, 33961781]; MAL (IntAct/BioGRID) [PMID 32296183]; MARCHF7 (BioGRID) [PMID 33961781]; MBIP (IntAct/BioGRID) [PMID 28514442, 33961781]; MED12 (IntAct/BioGRID) [PMID 28514442, 33961781]; MIS18A (IntAct/BioGRID) [PMID 28514442, 33961781]; MIS18BP1 (IntAct/BioGRID) [PMID 28514442, 33961781]; MTMR4 (BioGRID) [PMID 28675297].
NCAPH2 interacts with MTO1 (IntAct/BioGRID) [PMID 28514442, 33961781]; MTUS1 (BioGRID) [PMID 33961781]; MYO9A (IntAct/BioGRID) [PMID 28514442, 33961781]; N4BP2L2 (IntAct/BioGRID) [PMID 28514442]; NACC2 (BioGRID) [PMID 33961781]; NCAPD3 (IntAct/DIP/BioGRID) [PMID 14532007, 17268547, 20622854, 26166704, 26344197, 26496610 and 2 more]; NCAPG (BioGRID) [PMID 26166704]; NCAPG2 (IntAct/DIP/BioGRID) [PMID 14532007, 17268547, 20622854, 26166704, 26344197, 28514442 and 1 more]; NCOR1 (IntAct/BioGRID) [PMID 28514442]; NEDD1 (IntAct/BioGRID) [PMID 27173435]; NET1 (BioGRID) [PMID 33961781]; NTRK1 (BioGRID) [PMID 25921289]; OBI1 (BioGRID) [PMID 33961781]; ODAD4 (IntAct/BioGRID) [PMID 21516116]; OFD1 (IntAct/BioGRID) [PMID 28514442, 33961781]; OIP5 (IntAct/BioGRID) [PMID 28514442]; PCGF6 (BioGRID) [PMID 33961781]; PIK3C2A (IntAct/BioGRID) [PMID 28514442, 33961781]; PJA1 (BioGRID) [PMID 33961781]; PLEKHA4 (BioGRID) [PMID 31091453]; PLK1 (BioGRID) [PMID 21498573]; PNKD (BioGRID) [PMID 26186194]; PPP1R15A (IntAct) [PMID 29109149]; PPP2R1A (IntAct/BioGRID) [PMID 26496610]; PRIM1 (IntAct/BioGRID) [PMID 28514442, 33961781].
NCAPH2 interacts with PRPF31 (IntAct/BioGRID) [PMID 25910212]; PRR14 (BioGRID) [PMID 33961781]; RBM8A (BioGRID) [PMID 26344197]; RGPD5 (IntAct/BioGRID) [PMID 28514442, 33961781]; RGPD6 (IntAct/BioGRID) [PMID 28514442, 33961781]; RIC3 (IntAct/BioGRID) [PMID 26186194, 28514442, 33961781]; RICTOR (IntAct/BioGRID) [PMID 28514442, 33961781]; RPL11 (BioGRID) [PMID 35271311]; RPL38 (BioGRID) [PMID 35271311]; RPS8 (BioGRID) [PMID 35271311]; RTEL1 (IntAct/BioGRID) [PMID 28514442]; SALL2 (IntAct/BioGRID) [PMID 28514442, 33961781]; SAMD11 (IntAct/BioGRID) [PMID 28514442, 33961781]; SATB2 (IntAct/BioGRID) [PMID 28514442, 33961781]; SAV1 (BioGRID) [PMID 33961781]; SCYL3 (BioGRID) [PMID 33961781]; SDC2 (IntAct/BioGRID) [PMID 28514442, 33961781]; SDF4 (BioGRID) [PMID 26186194]; SKAP1 (BioGRID) [PMID 26186194]; SLX4 (BioGRID) [PMID 37071664]; SMARCC1 (BioGRID) [PMID 26344197]; SMC2 (IntAct/DIP/BioGRID) [PMID 14532007, 17268547, 20622854, 26166704, 28514442, 33961781 and 1 more]; SMC4 (IntAct/DIP/BioGRID) [PMID 14532007, 17268547, 20622854, 26166704, 28514442, 33961781]; SMG8 (IntAct/BioGRID) [PMID 28514442, 33961781]; SNAPC4 (IntAct/BioGRID) [PMID 28514442, 33961781].
NCAPH2 interacts with SNRPC (IntAct/BioGRID) [PMID 25416956]; SUMO2 (BioGRID) [PMID 32786267]; SYNE4 (IntAct/BioGRID) [PMID 26186194, 28514442, 33961781]; TACSTD2 (BioGRID) [PMID 33961781]; TASOR2 (IntAct/BioGRID) [PMID 28514442, 33961781]; TBL1XR1 (IntAct/BioGRID) [PMID 28514442, 33961781]; TEDC1 (IntAct/BioGRID) [PMID 28514442, 33961781]; TERF1 (BioGRID) [PMID 31026066]; TGOLN2 (BioGRID) [PMID 35696571]; TIGD5 (IntAct/BioGRID) [PMID 28514442, 33961781]; TMEM120B (IntAct/BioGRID) [PMID 32296183]; TMEM14C (IntAct/BioGRID) [PMID 32296183]; TMEM86A (IntAct/BioGRID) [PMID 32296183]; TP73 (BioGRID) [PMID 33961781]; TRAF2 (IntAct/BioGRID) [PMID 21516116]; TRIM37 (IntAct/BioGRID) [PMID 28514442, 33961781]; TRIM52 (BioGRID) [PMID 33961781]; TRO (IntAct/BioGRID) [PMID 28514442, 33961781]; TTC32 (BioGRID) [PMID 21516116]; TUBB (IntAct/BioGRID) [PMID 21516116]; UBIAD1 (IntAct/BioGRID) [PMID 32296183]; USHBP1 (IntAct/BioGRID) [PMID 25416956]; VAMP5 (IntAct/BioGRID) [PMID 32296183]; WDR55 (IntAct/BioGRID) [PMID 28514442, 33961781]; XXYLT1 (BioGRID) [PMID 33961781].
NCAPH2 interacts with YEATS2 (BioGRID) [PMID 33961781]; ZNF318 (IntAct/BioGRID) [PMID 28514442, 33961781]; ZNF644 (IntAct/BioGRID) [PMID 28514442]; ZRANB1 (BioGRID) [PMID 33853758, 35944360]; ZZZ3 (IntAct/BioGRID) [PMID 28514442, 33961781].
NCAPH2 is in a complex with NCAPD3 (IntAct/CORUM) [PMID 14532007, 14681455, 15823530, 17268547, 21795393, 25474630]; NCAPG2 (IntAct/CORUM) [PMID 14532007, 14681455, 15823530, 17268547, 21795393, 25474630]; SMC2 (IntAct/CORUM) [PMID 14532007, 14681455, 15823530, 17268547, 21795393, 25474630]; SMC4 (IntAct/CORUM) [PMID 14532007, 14681455, 15823530, 17268547, 21795393, 25474630].